# regulation of actin filament bundle assembly

Organism: Mus musculus
Source: miEAA, miRPathDB GO Biological process mature

microRNAs (2):
- mmu-miR-186-5p
- mmu-miR-142a-5p
